Organism: Homo sapiens
Source: Gene Ontology annotations
Aspect: biological process
Evidence codes: IDA direct assay

Genes annotated directly (2):
- BMP2 (bone morphogenetic protein 2): involved in, IDA (part of heart induction) PMID:19736317
- POU5F1 (POU class 5 homeobox 1): involved in, IDA (part of heart induction) PMID:19736317

GO term: endodermal-mesodermal cell signaling
Any process that mediates the transfer of information from endodermal cells to mesodermal cells.
Identifier: GO:0003133
Synonyms: endodermal-mesodermal cell signalling
Parent terms: is a cell-cell signaling
